metallocarboxypeptidase activity
Homo sapiens, Harmonizome dataset GO Molecular Function Annotations 2023

Catalysis of the hydrolysis of C-terminal amino acid residues from a polypeptide chain by a mechanism in which water acts as a nucleophile, one or two metal ions hold the water molecule in place, and charged amino acid side chains are ligands for the metal ions. (Gene Ontology, GO_0004181)

Link: http://amigo.geneontology.org/amigo/term/GO:0004181
Set type: molecular function
Association: gene-molecular function associations from curated gene annotations
Measurement: association by literature curation

Genes (30):
- ACE2 (angiotensin converting enzyme 2)
- AEBP1 (AE binding protein 1)
- AGBL1 (AGBL carboxypeptidase 1)
- AGBL2 (AGBL carboxypeptidase 2)
- AGBL3 (AGBL carboxypeptidase 3)
- AGBL4 (AGBL carboxypeptidase 4)
- AGBL5 (AGBL carboxypeptidase 5)
- AGTPBP1 (ATP/GTP binding carboxypeptidase 1)
- CPA1 (carboxypeptidase A1)
- CPA2 (carboxypeptidase A2)
- CPA3 (carboxypeptidase A3)
- CPA4 (carboxypeptidase A4)
- CPA5 (carboxypeptidase A5)
- CPB1 (carboxypeptidase B1)
- CPB2 (carboxypeptidase B2)
- CPD (carboxypeptidase D)
- CPE (carboxypeptidase E)
- CPM (carboxypeptidase M)
- CPN1 (carboxypeptidase N subunit 1)
- CPOX (coproporphyrinogen oxidase)
- CPXM1 (carboxypeptidase X, M14 family member 1)
- CPXM2 (carboxypeptidase X, M14 family member 2)
- CPZ (carboxypeptidase Z)
- CYP2A6 (cytochrome P450 family 2 subfamily A member 6)
- FOLH1 (folate hydrolase 1)
- FOLH1B (folate hydrolase 1B (pseudogene))
- MATCAP1 (microtubule associated tyrosine carboxypeptidase 1)
- PEPD (peptidase D)
- VASH1 (vasohibin 1)
- VASH2 (vasohibin 2)
